negative regulation of programmed cell death
Homo sapiens, Harmonizome dataset GO Biological Process Annotations 2023

Any process that stops, prevents, or reduces the frequency, rate or extent of programmed cell death, cell death resulting from activation of endogenous cellular processes. (Gene Ontology, GO_0043069)

Link: http://amigo.geneontology.org/amigo/term/GO_0043069
Set type: biological process
Association: gene-biological process associations from curated gene annotations
Measurement: association by literature curation

Genes (382):
AATF, AHI1, AIFM2, AKT1, AKT2, ALB, AMH, AMIGO2, ANGPT1, ANGPT4, ANGPTL4, ANKLE2, ANXA1, ANXA4, ANXA5, API5, APIP, AQP1, ARAF, AREL1, ARF4, ARHGAP21, ARHGDIA, ARL6IP1, ASCL1,
ASNS, ATAD3A, ATF5, ATG5, AVEN, AVP, AXL, AZU1, BABAM2, BAG1, BAG3, BAG4, BARD1, BCL2, BCL2A1, BCL2L1, BCL2L10, BCL2L2, BCL3, BECN1, BFAR, BIRC2, BIRC3, BIRC5, BIRC6,
BIRC7, BIRC8, BMP4, BNIP1, BNIP2, BNIP3, BNIP3L, BRAF, C8orf17, CAPN3, CARD14, CASP2, CAT, CBL, CBX4, CCND2, CD27, CD28, CD38, CD40LG, CD44, CD74, CDK1, CDSN, CEACAM5,
CFL1, CFLAR, CIAPIN1, CIB1, CITED2, CLEC5A, CLN3, COMP, COPS5, CRIPTO, CRYAA, CRYAB, CTNNB1, CTSH, CX3CL1, DAB2, DDAH2, DDRGK1, DDX3X, DHCR24, DHRS2, DKK1, DNAJA1, DNAJA3, DNAJC3,
DPEP1, DPP8, DPP9, DSTYK, EGFR, EGR3, ERBB2, ERBB3, ERBB4, ERCC5, EVI2B, FABP1, FAIM2, FANK1, FAS, FATE1, FCMR, FFAR4, FHL2, FIGNL1, FKBP8, FLNA, FLT4, FMN2, FOXE3,
FOXO1, FSTL1, FXN, GAS6, GATA1, GATA6, GCG, GCLC, GDNF, GHRL, GLO1, GOLPH3, GPX4, GREM1, GRK5, GSK3B, GSTP1, HAX1, HCK, HDAC1, HDAC2, HDAC3, HGF, HIGD1A, HIGD2A,
HIPK3, HMGA2, HMGN5, HNRNPK, HPN, HSP90B1, HSPA1A, HSPA1B, HSPA5, HSPA9, HSPB1, HSPD1, HTATIP2, HTR2B, HYPK, IER3, IFI6, IFIT3, IGF1, IGF1R, IL10, IL2, IL2RB, IL31RA, IL4,
IL6, IL6ST, IL7, ITCH, KANK2, KDR, KHDC3L, KIF14, KLHL20, KRT18, LACRT, LAPTM5, LEF1, LRP2, LSM8, LTF, LTK, MAD2L1, MAGEA4, MALT1, MAP4K4, MAPK8, MAPK8IP3, MAPKAP1, MCL1,
MDM2, MECOM, MED1, MET, MGMT, MIEN1, MLST8, MMP9, MPO, MRE11, MT3, MTDH, MTOR, MYC, MYDGF, MYO18A, NAA15, NAA16, NAA35, NAIP, NAT8B, NCKAP1L, NFKB1, NIBAN2, NKX2-5,
NKX2-6, NME2, NOL3, NOTCH2, NPM1, NR1H4, NTRK1, NTSR1, NUAK2, NUGGC, NUP62, NUPR1, OPA1, OPN3, OXSR1, PA2G4, PAGE4, PAK2, PAX2, PAX7, PCID2, PDCD10, PDPN, PEPD, PHB2,
PHIP, PIDD1, PIK3R1, PIM1, PIM2, PIM3, PKHD1, PLAUR, PLK1, PLK2, PLK3, POU3F3, POU4F1, PPIF, PPT1, PRAME, PRAP1, PRDM9, PRDX2, PRDX3, PRDX5, PRELID1, PRKAA1, PRKAA2, PRKCI,
PRKDC, PRLR, PROC, PROK2, PRR5, PSEN1, PSEN2, PSMC5, PSMD10, PTK2, PTK2B, PTMA, PTMS, RAF1, RASA1, RELA, RHBDD1, RICTOR, RIPK1, RNF144B, RNF157, RPL10, RPS3A, RPS6KA1, RPS6KA3,
RPS6KB1, SCX, SEMA4D, SERPINB9, SETX, SFRP1, SH3RF1, SH3RF2, SHC1, SHH, SIAH2, SIRT1, SIX4, SLC7A11, SMAD5, SMAD6, SNCA, SOCS2, SOCS3, SON, SOX8, SOX9, SPHK1, SPRY2, SRC,
STIL, SUPV3L1, TAF9, TAF9B, TAX1BP1, TBX3, TCIM, TCL1A, TEK, TENT5B, TFAP2A, TFAP2B, TFRC, THBS1, THOC6, TIGAR, TJP1, TM7SF3, TMBIM4, TMBIM6, TMEM109, TMEM14A, TMIGD1, TNFAIP8, TNFRSF10D,
TNFRSF6B, TNFSF18, TP53, TPT1, TREM2, TRIAP1, TSC22D1, TSLP, TXNDC5, UBE2Z, UFM1, USP47, VDAC1, VEGFA, VHL, VIP, VTCN1, WDR73, WFS1, WNK3, WNT1, WNT5A, WT1, XBP1, XIAP,
XPNPEP1, YME1L1, YWHAZ, ZFAND6, ZNF16, ZNF268, ZNF830
